response to carbon dioxide
Arabidopsis thaliana, Gene Ontology annotations

Any process that results in a change in state or activity of a cell or an organism (in terms of movement, secretion, enzyme production, gene expression, etc.) as a result of a carbon dioxide (CO2) stimulus.

Identifier: GO:0010037
Parent terms: is a response to oxygen-containing compound
Child terms with annotated genes: cellular response to carbon dioxide (12)
Aspect: biological process
Evidence codes: IEA electronic annotation; IEP expression pattern; IGI genetic interaction; IMP mutant phenotype

Genes annotated directly (11):
- AT5G21070 (Fe(3+) dicitrate transport system permease): involved in, IEP PMID:41157893
- iPGAM2 (Phosphoglycerate mutase, 2,3-bisphosphoglycerate-independent): involved in, IGI with UniProtKB:Q9M9K1 PMID:21813794; IEA
- AT2G23440 (uncharacterized protein): involved in, IEP PMID:24179096
- iPGAM1 (Phosphoglycerate mutase, 2,3-bisphosphoglycerate-independent): involved in, IGI with UniProtKB:Q9M9K1 PMID:21813794; IEA
- ATSBT5.2 (Subtilisin-like serine endopeptidase family protein): acts upstream of or within, IMP PMID:25043023
- BCA4 (beta carbonic anhydrase 4): acts upstream of or within, IGI with CA1 PMID:20010812
- CA1 (carbonic anhydrase 1): acts upstream of or within, IGI with BCA4 PMID:20010812
- AT1G29290 (B-cell lymphoma 6 protein): involved in, IEP PMID:24179096
- ACA2: acts upstream of or within, IEP PMID:17407539
- OZS1 (C4-dicarboxylate transporter/malic acid transport protein): acts upstream of or within, IMP PMID:18305484
- ACA3 (alpha carbonic anhydrase 3): acts upstream of or within, IEP PMID:17407539

Further genes annotated to more specific terms (12):
AT3G01490 AT3G22750 AT4G14780 AT4G22790 AT5G50000 ATMRK1 GHR1 HT1 iqd21 MPK12 MPK4 OST1
